# MP_ABNORMAL_NERVOUS_SYSTEM_DEVELOPMENT

Organism: Mus musculus
Source: MSigDB 2026.2.Mm, Mammalian Phenotype Ontology

impaired or altered growth of the components of the nervous system

Members (1300):
Spag6l, Dscam, Dnaaf5, Cers1, Ptpn11, Twist1, Slx4, Bcl2l2, Zfp148, Poglut1, Hesx1, Cfap45, Rhoq, Ovol2, Gdf6, Mtx1, Arfgef2, Ebf1, Mid1, Ift43, Dvl2, Ski, Rb1, Basp1, Cdk5,
Arhgef15, Ctbp2, Commd1, Zic5, Mib2, Rprd2, Kdm8, Hsd17b2, Dph3, Cdkn1b, Tcf4, Dlx5, Igf1r, Lbx1, Tfb1m, Dcx, Tubb4b, Lrp2, Cdk5r1, Jak3, Adgrg1, Fgfr2, Bmp7, Casp3, Odad4,
Sirt1, Prph2, Myo9a, Lhx2, Elavl4, Fbxl3, Hes5, Pcsk5, Bcor, Ehmt2, Cripto, Cenpa, Traf4, Tbx1, Atmin, Coq6, Chmp5, Laptm4b, Katnip, Ptch1, Efhd1, Robo2, Shtn1, Cfap52, Ago2,
Pax2, Ncald, Foxh1, Top2b, Rbbp4, Ptbp2, Por, Pkd1, Tctn1, Khdrbs1, Inpp5e, Znrf3, Pgap2, Ntn1, Kif27, Foxj1, Isl1, Mcoln3, Pfdn1, Otx1, Pole3, Nes, Sufu, Tlr3, Dlx6,
Gramd1b, Vldlr, Nuak2, Cnpy4, Rbpj, Mgat1, Otx2, Col18a1, Mdh2, Palld, Gpr37l1, Porcn, Anapc15, Egfl8, Socs7, Zbtb18, Mboat7, Dync1h1, Atoh7, Wasl, Kif19a, En2, Hmx1, Plk4, Ccdc40,
Sall2, Braf, Itgb8, Srpx2, Dlg3, Suz12, Phactr4, Psen1, Fgf2, Fhod3, Psph, Foxc1, Lrrc56, Prok2, Ube2f, Cep290, Stau2, Cbs, Dph1, Arx, Nr5a1, Cdk20, Trim9, Ppox, Kif6,
Or55b10, Med12, Zfp521, Tenm4, Mesp1, Hnrnph2, Brinp1, Gli3, Ift122, Syn2, Fbln1, Ak8, Frs2, Gtf2ird1, Dync2i2, Mnx1, Sfr1, Pax3, Crb2, Tfg, Tdo2, Ptf1a, Med1, Rtn4r, Glrx3,
Plxna4, Fezf2, Lrp8, Marcksl1, Pdhb, Dpcd, Nme7, Slc40a1, Gpr34, Zmynd10, Bmper, Ptpn20, Nedd4, Hic1, Kif7, Mecp2, Krt14, Ngef, Atp2c1, Cep97, Pibf1, Ret, Ncl, Dner, Gdpd5,
Tead2, Tubb2b, Npy2r, Cilk1, Xpo5, Celf2, Coq7, Hydin, Tamalin, Lbr, Fbxo41, Adrb2, Nr2f1, Six1, Apbb2, Arpc1a, Gdf11, Elp1, Arhgap35, Ipmk, Id2, Nmnat2, Cxadr, Jun, Col10a1,
Unc5c, Pygo2, Notch3, Chmp1a, Tnks, Gcm2, Pycr2, Zeb1, Slc25a19, Adnp, Smarcb1, Ift46, Efna2, Chrna7, Chn2, H13, Lias, Ncoa6, Pcm1, Chrm1, Rala, Dpy30, Ahi1, Pantr2, Msx1,
Hoxb2, Ptprs, Bicd2, Gnat2, Thoc2, Ndel1, Ebf2, Lef1, Bmpr1a, Mecom, C2cd3, Tuba1a, Fbxw18, Mir592, Camsap1, Cycs, Syn3, Aldh1a2, Trp53, Gnb1, Zdhhc15, Tmed2, Ctnnb1, Crkl, Ctu1,
Inpp4a, Rc3h1, Dnah5, Dnmt1, Prkcq, Casp9, Six3, Nat2, Synpo, Rdh10, Calr, Gtf2i, Slc25a1, Pcgf1, Cxcr4, Atp1b1, Npm1, Plcb4, Lrrcc1, Epha2, Ppfibp1, Mdfi, Dync2li1, Usp22, Rnf19a,
Drc1, Vangl2, Stk11, Unc5d, Nfix, Cyp26a1, Hhex, Got2, Ttbk2, Trappc10, Tgif1, Plod3, Gcn1, Nr4a2, Phip, Smo, Sfrp2, Zc3h4, Ndst1, Creld1, Chsy1, Wdr19, Med31, Tmem209, Ptprt,
Edn3, Ptk2, Zic3, Cabp4, Lmo2, Cdk13, Fign, Smarcc1, Litchi, Arid1a, Hacd2, Lama5, Prnp, Bbs1, Cnbp, Fzd3, Tctn2, Aipl1, Prdm15, Vcan, Rfx4, Cited2, Fstl1, Fn1, Polr2e,
Tdg, Prdm8, Tgds, Dhx35, Axin1, Myd88, Gm5544, Ybx1, Nde1, Mbd4, Rax, Met, Brca2, Fbxl5, Ak7, Brca1, Csmd3, Hsd17b7, Intu, Asf1a, Actl6b, Dync2i1, Hif1a, Rbfox3, Ndufb5,
Iqsec2, Efnb2, Actg1, Lep, H2-Oa, Tinf2, Bmp2, Tcf20, Hapln4, Vcl, Smg9, Tiprl, Clxn, Sp8, Rttn, Tbc1d32, Elp2, Mttp, Alkbh1, Magoh, Gphn, Id4, Spint2, Amn, Ascl1,
Kdr, Lhx6, Ephb2, Rora, Faf2, Cwc22, Cab39, Napa, Wnt3a, G6pdx, Pofut1, Ppp1r35, Kifbp, Pikfyve, Ccdc160, L1cam, Nr1d1, Snx3, Tsc1, Det1, Tmem63c, Wdr62, Sec24b, Lnx1, Ptma,
Pafah1b1, Dctn5, Impa1, Ehmt1, Rpl31, Ulk4, Gata4, Pdpk1, Hoxb1, Pdcd6ip, Rgma, Sbf1, Atxn1l, Micu1, Odad2, Smad2, Dctn1, Alx3, Uchl5, Fgfrl1, Trim71, Commd9, Shb, Galt, Katnb1,
Jarid2, Fadd, Nefm, Mir582, Xist, Cgn, Olig2, Rad50, Gdap1, Fdft1, Myo10, Gtpbp8, 4933427D14Rik, Rab23, Efnb3, Cxcl12, Klf7, Bmp4, Cfap206, Fat1, Palb2, Nfib, Nrn1, Adar, Unc5b,
Rest, Gm42742, Ubtf, Emsy, Folr1, Cep152, Prickle1, Hus1, Fkbp1a, Utp4, Fgfr1, Srgap3, Foxg1, Zic4, Samd1, Trim28, Sinhcaf, Itpk1, Ferd3l, Arpc5, Gas1, Mthfd1, Mllt10, Pianp, Xpo1,
Luzp1, Arhgef5, Rpl38, Tet1, Rad54l2, Setd2, Ptpn9, Rps12, Hipk2, Cyfip1, Spast, Akap17b, Tmed10, Sh2d3c, Gfap, Hhat, Sp2, Grid2, Rnf31, Traf3ip1, Erbb4, Dcc, Vit, Mrtfb, Dab1,
Ift140, Gen1, Prx, Slc25a32, Colgalt1, Nr6a1, Zeb2, Ddx11, Cpeb4, Pcnt, Chrd, Plpp3, Rogdi, Sema7a, Terc, Sowahb, Pex5, Chchd1, Gldc, Il6st, Smg5, Capza2, Ift88, Dyrk1a, Dact1,
Kif20b, Ctnnbip1, Rps7, Gcm1, Srd5a3, Dnm1l, Tedc2, Kcng4, Pomgnt1, Strap, Emx2, Megf8, Manf, Dnaaf4, Erbb3, Egr2, En1, Chtop, Sox10, Lama4, Gatad2b, Mib1, Gli2, Etv6, Col2a1,
Lmx1b, Kat6b, Prpf40b, Spef2, Ep400, Ccdc65, Gas8, Reln, Usp9x, Cfap53, Lemd2, Ssbp3, Junb, Neurod4, Vax1, Set, Map3k12, Zfyve26, Cecr2, Igf2bp1, Dynll1, Plagl1, Txn2, Tmem161b, Xrcc2,
Erbb2, P2ry2, Pgm1, Scnn1a, Lmx1a, Ubr5, Rbm12, Tiam1, Itgb1, Cdk14, Robo1, Pcdh19, Pccb, Nosip, Pex11b, Wdr4, Dnm1, Jag1, Tmem70, Sox4, Dhx30, Emg1, Mmachc, Wls, Cript,
Olig3, Tgfb2, T, Gxylt1, Pkn2, Gja1, Cluap1, Chst14, Zfp710, Dnaaf3, Ip6k3, Uqcc3, Map3k1, Rybp, Zic2, Lamb2, Taf12, Tfap2e, Ubc, Pnpla6, Cacng2, Bhlha9, Naa10, Tsc2, Il20rb,
Neil3, Rad9b, Fzd9, Nr2e1, Uhrf1, Nxn, Ntrk2, Lhx1, Steep1, Alx1, Ivl, Nckap1, Pdgfra, Fuz, Furin, Cnn3, Slc35b4, Fev, Slc17a5, Ncam1, Nrp1, Hspg2, Trp73, Aspm, Smurf2,
Cxcr2, Plxnb2, Hdac4, Ambra1, Avil, Med23, Ephb4, Dmrta2, Kcnj6, Sox21, Sptbn1, Mlst8, Hoxa2, Gatad2a, Ngfr, Cntf, Prrc2c, Pak3, Kif3b, Cacna1a, Lpar1, Sall4, Dchs1, Sec23a, Sh3pxd2b,
Mapk7, Wasf1, Agrn, Lipt2, Mycn, Qki, Colec12, Foxp2, Urm1, Jmjd6, Cfl1, Slc39a4, Fbxo45, Ccdc88a, Celsr3, Pax6, Dennd1a, Ehbp1, Plp1, Ipo9, Htt, Nsmce2, Cntn1, Phox2b, Ntrk1,
Bbs4, Myt1l, Ep300, Crtac1, Lamc1, Enpp2, Pole2, Actr5, Ift56, Tfrc, Rrn3, Pax9, Map1b, Tbr1, Cc2d2a, Ints10, Itga5, Afdn, Ccnf, Sox2, Kras, Piga, Slc31a1, Fen1, Upf3b,
Scrib, Epcam, Gdf7, Nek1, Pitx2, Ndrg3, Rad17, Mafb, Trim59, Erf, Bcas3, Fkrp, Ntf3, Ift172, Ccno, Kif26a, Vrtn, Itga6, Pip5k1c, Arl5c, Atp6v0a1, Pard3, Fgf13, Gm3867, Kif3a,
Ophn1, Nufip2, Fkbp8, Msi1, Pmm2, Wnt10b, Rtp1, Adam10, Galc, Grip1, Tpbg, Slc30a9, Hipk1, Rad9a, Ptpn6, Foxo1, Gmnc, Ttc21b, Frem2, Lepr, Srrm3, Ufsp2, Atp11a, Arnt, Ttl,
Musk, Robo3, Silc1, Chd7, Rtn4, Cdh2, Arb2a, Fezf1, Ctnna2, Mmp24, Or8a1b, Ift25, Mpv17l2, Kdm2b, Sema4c, Mapt, Tcf7l1, Cacna2d2, Scn8a, Clp1, Rnf111, Btaf1, Ccp110, Psen2, Ntf5,
Dhx29, Lmo4, Crb1, Cdk8, Dlc1, Lasp1, Nefh, Rem2, Traf6, Tmem107, Alg10, Pigu, Arhgap32, Ctnnal1, Ccdc85c, Ubr2, Fbxw7, Nkx2-9, Gmeb2, Pomk, Rbl2, Smg1, Cdkn2c, Apob, Hhip,
Abl1, Ppil6, Ptk7, Sema3a, Klk8, Psat1, Gbx2, Stra6, Shh, Arl6, Dnali1, Chp1, Llgl1, Acp2, Polb, Brap, Mcph1, Mtf2, Tmem231, Fscn1, Cwh43, Txnrd1, Pou1f1, Vac14, Fst,
Dsp, Map3k4, Rnd3, Trip6, Uggt1, Usp18, Epha4, Pigq, Rere, Lhx5, Arid1b, Rad51d, Wnt1, Fgf15, Rsph9, Glmn, Brd1, Or51e2, Cep135, Zbtb14, Ankrd17, Tbata, Serpine2, Smad5, Tom1l2,
Sun1, Kmt2b, Sass6, Nptn, Ltbp1, Cfap54, Mcidas, Isyna1, 2700049A03Rik, Slc7a7, Rev3l, Ndufaf8, Inka1, Thap1, Kitl, Phox2a, Nup133, Rs1, Wdr11, Foxp4, Zfp568, Apc, Apaf1, Sptan1, Dnm2,
Foxi3, Vax2, Ints15, Cep41, Smc3, Ephb3, Lrp6, Rgl1, Prrx1, Spred1, Cpox, Zbtb20, Bloc1s2, Tubb3, Kit, Ubn2, Atp1b3, Nphp3, Fgf3, Notch1, Rpl27a, Dlx2, Sall1, Cdk5rap2, Mpz,
Noto, Egln3, Plxna3, Lhx8, Csde1, Kif2a, Gnl1, Grhl2, Tlr4, Ift52, Grhl3, Cux2, Hectd1, Dhcr7, Astn1, Patz1, Foxc2, Gsx2, Hes1, Smarca4, Ddx6, Mdk, Snx13, Nampt, Supt20,
Mthfd1l, Or10a4, Chn1, Arid3b, Chordc1, Slk, Lmnb2, Lzts1, Adgb, Gt(ROSA)26Sor, Gpt2, Mtor, Morc2a, Jhy, Sestd1, Tfap2a, Hibch, Sfmbt2, Pten, Scube1, Dkk1, Card10, Msgn1, Nalcn, Dpysl3,
Pfdn5, Ncoa1, Greb1l, Hprt1, Lats2, Gnb1l, Smpd1, B4galt2, Zmym2, Rapgef1, Trabd2b, Mkks, Tmem176b, Bax, Fat4, Dll1, Eng, Deaf1, Vegfa, Nr4a3, Rraga, Cfap43, Kalrn, Tcof1, Foxb1,
Zfp423, Ephb1, Thra, Stmn2, Col5a2, Pura, Bcl10, Spag17, Cep63, Hoxa1, Bmpr1b, Ptprf, Npy1r, Krit1, Wdpcp, Rbm22, Myb, Hmgxb3, Crebbp, Ets1, Tcf12, Cfap70, Gas2l2, Epha7, Tctn3,
Nrp2, Stk36, Slc25a18, Mapk8ip3, Srrm4, Hnrnpab, Auts2, Msx2, Fam32a, Nme5, Arhgef7, Adgra2, Zfp949, Jam3, Cetn2, Adgrg6, B4gat1, Shank1, Stau1, Mbd1, Tor1a, Tmem138, Dclk1, Tmem67, Hdac8,
Tbx6, Cfap57, Tbx20, Gap43, B3glct, Pkmyt1, Larp7, Pak4, Ift57, Map3k7, Tbc1d24, Neurog2, Kdm6a, Tmem132a, Gpatch8, Xrn1, Crppa, Mab21l2, Pkdcc, Vav2, Hcfc1r1, Hspa5, Dlg5, Prkab1, Spg21,
Chd8, Nfia, Cep55, Dnmt3l, Hnrnpa3, Cend1, Rabgap1, Asah1, Smad1, Numb, Phyhipl, Hoxb13, Dync2h1, Psmg1, Raf1, Mbd6, Cep164, Egr1, Nf1, Sox11, E2f5, Hira, Ldb1, Atoh1, Kdm2a,
Dnaaf2, Tgfbr1, Foxa2, Aph1a, Adamts20, Kidins220, Abi1, Prmt3, Marveld1, Pcsk6, Opa1, Yy1, Pole4, Trp53bp2, Gata3, Gadd45a, Mns1, Mettl14, Ror1, Cox18, Arhgap11a, Lgi1, Atp2b2, Specc1l, Ss18,
Mycbp2, Dll3, Zc3h11a, Trpm6, Brd2, Cadps2, Thoc6, Lrrk2, Snai2, Syne2, Mosmo, Ass1, Dnai1, Tubb4a, Ncstn, Ccnd2, Myh10, Neurod1, Ptpn12, Serpinh1, Slc25a11, Prokr2, Npas3, Add1, Tceanc2,
Arfgef1, Pex2, Tlr2, Rpl24, Dnmt3b, Pex10, Pax5, Tmem94, Celsr1, Cav1, Odad3, Cckar, Phgdh, Cc2d1a, Kctd5, F2r, B9d1, Lama2, Atp13a1, Drd2, Smarca1, Kcna1, Pde4b, Bhlhe22, Bdnf,
Gpr161, Thap11, Marcks, Hgs, Foxq1, Dmd, Rpgrip1l, Stil, Dzip1, Pcnp, Dnai3, Tecr, Insm1, Mesp2, Egfr, Nrg1, Coro1c, Amt, Pgap1, Gne, Fgf8, Gnpat, Stip1, Msl1, Syt9,
Nup50, Hoatz, Pdgfc, Tnik, Flrt3, Nodal, Tert, Epb41l5, Tal2, Cdon, Epha8, Enah, Arl13b, Pou4f3, Ninj1, Itgav, Men1, Eloa, F3, Lama1, Wdfy3, Ccdc39, Skor2, Nexmif, Fgd5,
Zic1, Eml1, Pde6b, Twsg1, Fmr1, Nog, Vps29, Zdhhc3, Myc, Casp8, Rtel1, Axin2, Cnr1, Tgfb1, Csf1r, Rapgef2, Tulp3, Shroom3, Ankmy2, Pomgnt2, Fut9, Mdm4, Mks1, Bbox1, Bag6,
Csk, Efna5, Polrmt, Pak2, Csnk2a1, Mcl1, Nherf1, Zfp36l1, Ranbp1, Cnnm2, Nlgn3, Xbp1, Hand1, Golga1, Lrrtm4, Kat2a, Nos1, Pign, Med24, Gpm6a, Cul5, Dnaaf11, Sema3f, Syn1, Disp1

Exact source: MP:0003861
